# Megalencephaly cutis marmorata telangiectatica congenita

Organism: Homo sapiens
Source: DisGeNET, all sources
Class: Disease or Syndrome

Score 0.3 or more (1):
- PIK3CA (phosphatidylinositol-4,5-bisphosphate 3-kinase catalytic subunit alpha)

Score 0.1 to 0.3 (2):
- PIK3R2 (phosphoinositide-3-kinase regulatory subunit 2)
- AKT3 (AKT serine/threonine kinase 3)

Score below 0.1, mostly text-mined (15):
AKT1, MTOR, MMUT, CCR5, NF1, PIK3CB, PIK3CD, PIK3CG, PTPN11, RASA1, CDC45, SYNGAP1, BRD4, CD274, MCM10

UMLS: C1865285
